18245496-SuppTable3
Homo sapiens, Harmonizome dataset GeneSigDB Published Gene Signatures

Study: PMID:18245496
Link: http://genesigdb.org/genesigdb/signaturedetail.jsp?signatureId=18245496-SuppTable3
Set type: PubMedID
Association: gene-PubMedID associations by PubMedID of publication reporting gene signature
Measurement: association by data aggregation

Genes (65):
APOBEC3G C1QA C1QB CCL19 CCL4 CCL5 CD1C CD28 CD53 CD83 CD93 CLEC4A CLU CSF2RB CTSC CXCL9 ERAP1 FCGR2B FCMR FYB1 GBP1 GPR183 HLA-B HLA-DQA1 HLA-DQA2
HLA-DQB1 HLA-DRB1 HLA-F HLA-G IDO1 IFI27 IFI6 IFIT3 IFITM1 IFITM2 IFITM3 IGHGP IGHM IL15 IL16 IL1R2 IL7R INHBB IRF1 IRF8 IRF9 ITGB2 LCP2 LILRB1 LSP1
LY96 MS4A1 MX1 MX2 NFIL3 NR4A2 OAS2 POU2AF1 RGS1 SLAMF1 STAP1 TAP2 TAPBPL TRAT1 ZAP70
